Organism: Drosophila melanogaster
Source: Alliance of Genome Resources disease annotations
Evidence codes: IEA electronic annotation

Associated genes (1):
- ham (hamlet): implicated via orthology, IEA based on PRDM16 (Hsa)

Disease: dilated cardiomyopathy 1LL
A dilated cardiomyopathy that has material basis in heterozygous mutation in the PRDM16 gene on chromosome 1p36.
Identifier: DOID:0081157
Synonyms: CMD1LL; PRDM16-RELATED CONDITION; PRDM16-RELATED CONGENITAL HEART DISEASE
Parent terms: is a autosomal dominant disease; is a Dilated Cardiomyopathy with Left Ventricular Noncompaction
